Organism: Homo sapiens
Source: MSigDB 2026.2.Hs, BioCarta pathways

Members (8):
- CD44 (CD44 molecule (IN blood group))
- ICAM1 (intercellular adhesion molecule 1)
- ITGAL (integrin subunit alpha L)
- ITGAM (integrin subunit alpha M)
- ITGB2 (integrin subunit beta 2)
- PECAM1 (platelet and endothelial cell adhesion molecule 1)
- SELE (selectin E)
- SELL (selectin L)

Gene list: BIOCARTA_NEUTROPHIL_PATHWAY
Neutrophil and Its Surface Molecules
